# SUB2

Organism: Saccharomyces cerevisiae
Source: YeastEnrichr library PPI Hubs BioGRID 2018
Set type: interaction partners of the named gene

Genes (56):
- RPB3 (DNA-directed RNA polymerase II core subunit RPB3)
- RPC82 (DNA-directed RNA polymerase III subunit C82)
- BFR1 (Bfr1p)
- MFT1 (Mft1p)
- SSB2 (Hsp70 family ATPase SSB2)
- HPR1 (Hpr1p)
- HHT2 (histone H3)
- RPN1 (proteasome regulatory particle base subunit RPN1)
- HHT1 (histone H3)
- HRB1 (mRNA-binding protein)
- MTF1 (RNA polymerase specificity factor)
- CTK1 (cyclin-dependent serine/threonine protein kinase CTK1)
- HTB2 (histone H2B)
- KIC1 (putative serine/threonine protein kinase KIC1)
- HOT1 (Hot1p)
- RPN10 (proteasome regulatory particle base subunit RPN10)
- UBP10 (ubiquitin-specific protease UBP10)
- SWT1 (mRNA-processing endoribonuclease)
- BRE5 (Bre5p)
- HTA2 (histone H2A)
- SUB2 (ATP-dependent RNA helicase SUB2)
- SPT7 (SAGA histone acetyltransferase complex subunit SPT7)
- RPN11 (proteasome regulatory particle lid subunit RPN11)
- RPB2 (DNA-directed RNA polymerase II core subunit RPB2)
- THP1 (Thp1p)
- RPT5 (proteasome regulatory particle base subunit RPT5)
- THO2 (Tho2p)
- UBP8 (ubiquitin-specific protease UBP8)
- PRP22 (DEAH-box ATP-dependent RNA helicase PRP22)
- HHF2 (histone H4)
- TEX1 (Tex1p)
- JHD2 (histone demethylase)
- ESP1 (separase)
- YRA2 (Yra2p)
- ADA2 (chromatin-binding transcription regulator ADA2)
- NPL3 (mRNA-binding protein NPL3)
- NAB2 (mRNA-binding protein NAB2)
- MLP2 (Mlp2p)
- THP2 (Thp2p)
- SAN1 (ubiquitin-protein ligase SAN1)
- TAF6 (TATA-binding protein-associated factor TAF6)
- THO1 (Tho1p)
- HTA1 (histone H2A)
- SAC3 (Sac3p)
- RVB1 (RuvB family ATP-dependent DNA helicase pontin)
- MMS22 (Mms22p)
- DHH1 (DExD/H-box ATP-dependent RNA helicase DHH1)
- HTB1 (histone H2B)
- YRA1 (RNA-binding protein YRA1)
- PRE5 (proteasome core particle subunit alpha 6)
- POB3 (FACT complex subunit POB3)
- SMT3 (SUMO family protein SMT3)
- GCN5 (histone acetyltransferase GCN5)
- SBP1 (Sbp1p)
- HHF1 (histone H4)
- GBP2 (single-stranded telomeric DNA-binding/mRNA-binding protein)
